Organism: Candida tropicalis MYA-3404
Source: Gene Ontology annotations
Aspect: biological process
Evidence codes: IEA electronic annotation

Genes annotated directly: acts upstream of or within, IEA (5):
- CTRG_01513 (uncharacterized protein)
- TES15 (Tes15p)
- TES1 (Tes1p)
- CTRG_01511 (uncharacterized protein)
- CTRG_01510 (uncharacterized protein)

Further genes annotated to more specific terms (6):
CAT2, ACS1, ACH1, ACS2, MVD, HPD1

GO term: acyl-CoA metabolic process
The chemical reactions and pathways involving acyl-CoA, any derivative of coenzyme A in which the sulfhydryl group is in thiolester linkage with an acyl group.
Identifier: GO:0006637
Synonyms: acyl-CoA metabolism
Parent terms: is a nucleoside phosphate metabolic process; is a sulfur compound metabolic process; is a purine-containing compound metabolic process
Child terms with annotated genes: acetyl-CoA metabolic process (5); fatty-acyl-CoA metabolic process (1); acyl-CoA biosynthetic process (2)
